Organism: Homo sapiens
Source: Harmonizome dataset GeneSigDB Published Gene Signatures
Set type: PubMedID
Association: gene-PubMedID associations by PubMedID of publication reporting gene signature
Measurement: association by data aggregation

Genes (587):
ABCC5, ABHD14B, ACCS, ACIN1, ACSL3, ACSS2, ACTC1, ACTL6A, ADAMTS1, ADD3, ADGRA2, AIMP2, ALKBH7, AMD1, ANG, ANGEL1, ANKDD1A, ANKRD10, ANKRD12, ANLN, ANP32E, APOD, APOO, APP, ARHGAP12,
ARHGEF3, ARHGEF40, ARID5B, ARL4A, ARMCX3, ASF1B, ATAD2, ATOSA, ATP6V0A1, AURKA, AXIN2, AZI2, BARD1, BBC3, BCCIP, BCL6, BDH2, BHLHE40, BIRC5, BLTP1, BRCA2, BRIP1, BUB1, BUB1B, BUB3,
C11orf24, C17orf58, C19orf48P, C1orf198, C1RL, C1S, CALCOCO1, CAMLG, CASP3, CBLN3, CBX1, CCNA2, CCNB2, CCNF, CCNG2, CCNL2, CCT5, CD46, CD82, CDC14B, CDC25A, CDC25C, CDC6, CDCA4, CDCA5,
CDCA7, CDCA8, CDK1, CDK11A, CDK2, CDKL5, CDKN1A, CDKN1C, CDKN3, CENPA, CENPF, CENPM, CENPN, CENPO, CENPQ, CENPU, CENPW, CEP78, CFB, CHEK1, CKAP2, CKAP2L, CKLF, CKS1B, CKS2,
CLCF1, CLCN6, CLIC2, CMC2, CMSS1, CNTNAP1, COPB2, COPS6, COQ2, CORO1C, CORT, COTL1, COX17, CPAP, CPED1, CREBRF, CRTAP, CSF1, CST3, CTNNA1, CTNS, CTSF, CYBRD1, CYCS, CYP21A2,
CYP27A1, DAB2, DBNDD1, DCBLD2, DCK, DCLRE1B, DDIAS, DDIT3, DDX60L, DEPDC1, DEPDC1B, DEPP1, DERL1, DHFR, DIAPH3, DKC1, DLEU1, DLEU2, DLGAP5, DNAAF4, DNAJC21, DNAJC9, DNM1, DONSON, DPP7,
DPYSL2, DTYMK, DUSP22, DUT, DYNLT1, E2F1, EBNA1BP2, ECHDC2, EEF1E1, EFHC1, EIF2AK1, EIF4E3, EIF4EBP1, EIF4G1, ELOC, EMC1, EMP2, ENO1, EPHB1, ERLIN1, ERRFI1, ESCO2, ESYT2, ETF1, ETV1,
EXO1, EXOSC8, EZH2, EZR, F10, F3, FABP3, FABP5, FADS1, FADS2, FAM111B, FAM167A, FAM171B, FAM216A, FANCA, FANCG, FANCI, FARSA, FARSB, FAXDC2, FBXO41, FCGRT, FDPS, FEN1, FLNC,
FOXM1, FUT8, FYCO1, FYRD1, G2E3, GABARAPL1, GABBR1, GAS2L3, GASK1B, GATM, GGH, GINS2, GINS3, GLRX3, GLS, GMNN, GNG11, GNPTAB, GPLD1, GSN, GSTCD, GSTM2, GTSE1, H2AC6, H2AX,
H2AZ1, H2AZ2, HACD2, HAS2, HAUS1, HDAC5, HECA, HELLS, HGSNAT, HJURP, HMGB1, HMGCS1, HMGN2, HMMR, HNRNPAB, HNRNPR, HSD17B7, HYLS1, ID2, ID3, IDI1, IFRD2, IFT25, IGBP1, IGIP,
IL1R1, IL32, IL6ST, IL7R, ILF2, IMP4, INSIG1, IPO4, IRAK3, ISCU, ITGA6, ITPKB, JAG1, JPT1, JPT2, KDM5B, KIF20B, KIF22, KIF23, KIFC1, KIT, KLHL24, KLHL5, KLKB1, KNTC1,
KRR1, LDB1, LDLR, LIPA, LMNB1, LMNB2, LOXL2, LPIN1, LRIG2, LRP1, LRRC40, LSM3, LSM4, LSS, LUM, LYAR, LYPLA2, MAD2L1, MAF, MAGI2, MAGOHB, MAN1A1, MAP3K8, MAPK13, MAPRE1,
MBOAT1, MBP, MBTD1, MCM2, MCM3, MCM4, MCM5, MCM6, MCM7, MCTS1, MED27, MEF2D, MEGF8, MELK, MET, MFGE8, MFSD11, MIMS2, MKKS, MLLT6, MNAT1, MND1, MNT, MRPL15, MRPL37,
MRPS16, MRPS28, MRPS6, MRTO4, MSMO1, MSN, MT1F, MT3, MTHFD1, MTURN, MVD, MXI1, MYBL1, MYBL2, MYCBP, MYL6, MZT1, NCAPD3, NCAPH, NCEH1, NCLN, NCOA3, NDC1, NDRG1, NHP2,
NKAPD1, NLN, NLRP2, NME1, NOP16, NOTCH2NLA, NPTN, NRIP3, NUDT1, NUDT15, NUF2, NUP107, NUP35, NUP58, NUP85, NUP93, NUPR1, NUSAP1, NUTF2, NYNRIN, OLFML2A, OSBPL8, PA2G4, PAICS, PARP14,
PBK, PBXIP1, PCLAF, PCMTD1, PCNA, PDAP1, PDCD4, PDIA4, PDK2, PDLIM7, PDXP, PDZRN3, PFKP, PFN1, PGM2, PHF19, PHF21A, PHTF2, PIK3IP1, PIMREG, PITPNC1, PKIG, PKMYT1, PLA2R1, PLAAT4,
PLAUR, PLD3, PLG, PLK1, PLK4, PLOD2, PLXNB1, PNN, PNO1, PNRC1, POC1A, POLE2, POLE3, POLR3K, POR, PPIH, PRIM1, PRR11, PRUNE2, PSMA7, PSMC3, PSMD12, PSMD14, PSMD2, PSRC1,
PTMA, PTPRU, PTS, PTTG1, PWP1, PYROXD2, RAB11FIP2, RAB3B, RAD51AP1, RANBP1, RANGAP1, RBM4, RBMX, RECQL4, REV3L, RFC2, RFC3, RFC4, RGS8, RHOC, RNASEH2A, RNF138, RNF146, RNF213, RNF41,
RPL37, RPN1, RPP40, RRM1, RRM2, RRM2B, RUMY2, RUMY4, RUVBL1, SACK1D, SAR1B, SATB1, SCD, SDC1, SELENBP1, SEPTIN11, SERF2, SERPING1, SESN1, SESN2, SF3B1, SFTPB, SH3BP5L, SH3PXD2B, SH3YL1,
SHFL, SKA2, SKA3, SLC16A1, SLC22A17, SLC25A10, SLC25A21, SLC25A36, SLC25A40, SLC25A5, SLC27A1, SLC29A2, SLC35E2B, SLC40A1, SLPI, SMC2, SMC4, SMS, SMURF2, SNRNP70, SNRPA, SNRPA1, SNRPB, SNRPC, SNRPD1,
SNRPE, SNX18, SOD2, SPAG17, SPAG5, SPDL1, SPRYD7, SQLE, SQOR, SRM, SSR3, ST6GAL1, STK17A, STRA13, SUMF1, SVEP1, SVIL, TACC3, TAGLN, TDP1, TEX30, TFDP2, TFPI2, TIMM50, TIMP1,
TIMP2, TIPIN, TMEM130, TNFAIP2, TNFAIP8, TNFRSF12A, TNFSF13, TOMM40, TOP2A, TP53INP1, TPI1, TPM1, TPM2, TPM3, TPRKB, TPX2, TRA2B, TRANK1, TRIM22, TRIP13, TSC22D1, TSC22D3, TSN, TUBA3D, TUBA4A,
TUBB, TUBB4B, TUBG1, TYMS, UAP1, UBE2C, UBE2J1, UBE2T, UCK2, UHRF1, UMPS, UQCR10, USP1, VAMP4, VDAC1, VTA1, WBP1L, WBP2, WDHD1, WDR26, WDR54, WIPI1, WSB1, WSB2, WTAP,
YPEL3, YWHAH, ZBTB17, ZBTB47, ZCCHC24, ZKSCAN1, ZNF106, ZNF83, ZNHIT2, ZNRD2, ZWILCH, ZWINT

Gene set: 14737219-CSRgenes
Study: PMID:14737219
Link: http://genesigdb.org/genesigdb/signaturedetail.jsp?signatureId=14737219-CSRgenes
